Disease: hyperalphalipoproteinemia
Species: Homo sapiens
Database: GenCC gene-disease validity submissions
Identifier: MONDO:0015903

Genes (2):
- APOC3 (apolipoprotein C3): supportive (autosomal dominant, Orphanet) PMID:23701270
- CETP (cholesteryl ester transfer protein): supportive (autosomal dominant, Orphanet) PMID:34207236
